microRNA: mmu-miR-30d-5p (part 2 of 2)
Species: Mus musculus
Database: DIANA-TarBase v9

Targets supported by HITS-CLIP, continued:
N4bp2, N4bp2l2, Naa15, Naa25, Naa30, Naa35, Naa40, Naa50, Naa60, Nab2, Nabp1, Naca, Nacc1, Nacc2, Nadk, Nadk2, Nagpa, Nampt, Nanos1, Nap1l1, Nap1l4, Narf, Nars1, Nars2, Nat1,
Nat8, Nat8f1, Nbas, Nbea, Nbeal1, Nbr1, Ncam1, Ncapd3, Ncapg2, Ncaph, Ncbp1, Ncdn, Nck1, Nck2, Nckap1, Nckap1l, Ncoa2, Ncoa3, Ncoa6, Ncoa7, Ncor1, Ncor2, Ndel1, Ndfip1, Ndfip2,
Ndrg2, Ndrg3, Ndrg4, Ndst1, Ndufa10, Ndufa5, Ndufaf1, Ndufb5, Ndufc1, Ndufs1, Ndufs2, Ndufv1, Ndufv2, Nebl, Necap1, Necap2, Nedd1, Nedd4, Nedd4l, Nedd9, Neil3, Nek1, Nek2, Nek4, Nek6,
Nek7, Nek9, Nelfa, Nelfb, Nemp2, Net1, Neto1, Neto2, Neurl1b, Neurl4, Nf1, Nfat5, Nfatc1, Nfatc2, Nfatc2ip, Nfatc3, Nfe2l2, Nfia, Nfib, Nfix, Nfkb1, Nfkbia, Nfkbib, Nfu1, Nfx1,
Nfya, Nfyb, Ngly1, Nhlrc2, Nhlrc3, Nhsl3, Nif3l1, Nin, Nipa2, Nipal1, Nipbl, Nisch, Nkain2, Nkap, Nkrf, Nktr, Nlk, Nln, Nlrp10, Nmd3, Nmi, Nmnat2, Nmt1, Nmt2, Nnt,
Noazfp, Nob1, Noc2l, Noc3l, Noct, Nol10, Nol11, Nol4l, Nol6, Nop58, Nopchap1, Notch1, Notch2, Npat, Npc1, Npepl1, Npepps, Npm1, Npr2, Nptn, Nqo1, Nr1d1, Nr1d2, Nr1h3, Nr2c2,
Nr3c1, Nr4a1, Nr4a2, Nr4a3, Nr5a2, Nr6a1, Nrap, Nras, Nrbp1, Nrdc, Nrde2, Nrep, Nrip1, Nrp2, Nrxn1, Nrxn3, Nsa2, Nsd1, Nsd2, Nsd3, Nsf, Nsg1, Nsg2, Nsl1, Nsmaf,
Nt5c2, Nt5c3, Nt5dc1, Nt5e, Ntaq1, Nthl1, Ntm, Nucks1, Nucleolin, Nudcd3, Nudt16l1, Nudt21, Nufip2, Numa1, Numb, Nup107, Nup153, Nup155, Nup160, Nup188, Nup210, Nup43, Nup50, Nup58, Nup88,
Nup98, Nus1, Nvl, Nxpe3, Nxt2, Oas3, Oat, Obi1, Obscn, Ociad1, Ofd1, Oga, Ogdh, Ogfr, Ogn, Ogt, Oit3, Ola1, Opcml, Ophn1, Or8g18, Orai1, Orc1, Orc2, Orc3,
Orc4, Orc5, Orc6, Ormdl1, Os9, Osbpl11, Osbpl1a, Osbpl2, Osbpl5, Osbpl8, Osbpl9, Osgepl1, Ostf1, Ostm1, Otud1, Otud4, Otud5, Otud6b, Otulinl, Oxa1l, Oxct1, Oxld1, Oxr1, Oxsr1, P2rx7,
P2ry1, P2ry10, P2ry10b, P2ry4, P2ry6, P4ha1, P4ha2, Pabir2, Pabpc1, Pafah1b1, Pafah1b2, Pag1, Pah, Paics, Paip1, Paip2, Pak1ip1, Pak2, Pak6, Pakap, Palb2, Palld, Pals2, Pan2, Pan3,
Pank1, Pank3, Panx1, Papln, Papola, Papolg, Papss2, Paqr7, Paqr9, Parg, Park7, Parm1, Parp12, Parp14, Parp16, Parp2, Parp6, Parp8, Parp9, Parpbp, Parva, Patj, Patl1, Patz1, Paxbp1,
Paxip1, Pbdc1, Pbk, Pbld1, Pbrm1, Pcbp1, Pcbp2, Pcbp3, Pccb, Pcdh10, Pcdh11x, Pcdh7, Pcdhgc3, Pcf11, Pcgf3, Pcgf5, Pck1, Pclo, Pcm1, Pcmtd2, Pcna, Pcsk5, Pctp, Pcyt1a, Pcyt2,
Pdcd1lg2, Pdcd4, Pdcd6ip, Pdcl, Pde12, Pde3b, Pde4b, Pde4d, Pde4dip, Pde7a, Pde8a, Pde9a, Pdgfra, Pdha1, Pdhb, Pdik1l, Pdk1, Pdk2, Pdk4, Pdlim1, Pdlim5, Pdp2, Pdpk1, Pdpr, Pds5b,
Pdss1, Pdss2, Pdxdc1, Pdzd8, Pdzrn3, Pea15a, Peak1, Pecam1, Pecr, Pef1, Peg3, Peli1, Per2, Pex11a, Pex5, Pex7, Pfas, Pfkfb3, Pfkl, Pfkm, Pfkp, Pfn2, Pgap4, Pgbd1, Pgcka1,
Pgd, Pggt1b, Pglyrp2, Pgm1, Pgm2l1, Pgp, Pgrmc1, Pgs1, Phactr2, Phaf1, Phc3, Pheta1, Phf13, Phf20, Phf21a, Phf3, Phf8, Phip, Phka1, Phka2, Phlda1, Phlpp1, Phlpp2, Phospho1, Phrf1,
Phtf2, Pias1, Pias2, Picalm, Pid1, Piga, Pigb, Pigg, Pigm, Pign, Pigs, Pigu, Pigw, Pik3c2a, Pik3c2b, Pik3c3, Pik3ca, Pik3cb, Pik3cd, Pik3r1, Pik3r3, Pik3r6, Pikfyve, Pim1, Pim3,
Pin1, Pip4k2a, Pip4k2b, Pip4p1, Pipox, Pirb, Pitpna, Pitpnb, Pitpnc1, Pitpnm1, Pitpnm2, Pja2, Pkd1, Pkia, Pkm, Pkn2, Pkp2, Pkp4, Pla2g15, Pla2g4a, Plaa, Plaat3, Plagl2, Plau, Plcg1,
Plcxd2, Pld3, Plec, Plekha1, Plekha3, Plekha5, Plekhb2, Plekhm1, Plekhm3, Plekho2, Plg, Plgrkt, Plin2, Plin3, Plin4, Plin5, Plk1, Plk3, Plk4, Plod1, Plod2, Plp1, Plpbp, Plpp1, Plpp3,
Plpp6, Plppr2, Plppr4, Plrg1, Pls3, Plxna1, Plxna2, Plxnc1, Pmaip1, Pmepa1, Pmm2, Pmp22, Pnisr, Pnkd, Pnpla6, Pnpt1, Pnrc1, Podxl, Poglut2, Pogz, Pola1, Pold3, Pold4, Poldip2, Poldip3,
Pole3, Poli, Polk, Polr1a, Polr1d, Polr1e, Polr2a, Polr2g, Polr2m, Polr3a, Polr3e, Polr3f, Polr3g, Pomp, Pon1, Pon2, Pon3, Pot1b, Pou2f1, Pou2f2, Pou6f1, Ppa1, Ppard, Ppargc1a, Ppargc1b,
Ppcs, Ppfia1, Pphln1, Ppib, Ppic, Ppid, Ppig, Ppih, Ppil2, Ppil4, Ppip5k1, Ppip5k2, Ppm1a, Ppm1b, Ppm1e, Ppm1g, Ppm1h, Ppme1, Ppp1ca, Ppp1cb, Ppp1r12a, Ppp1r13l, Ppp1r15b, Ppp1r18, Ppp1r3a,
Ppp2ca, Ppp2r1a, Ppp2r1b, Ppp2r2a, Ppp2r2c, Ppp2r2d, Ppp2r3a, Ppp2r5a, Ppp2r5c, Ppp2r5d, Ppp2r5e, Ppp3ca, Ppp3cb, Ppp3cc, Ppp3r1, Ppp4r2, Ppp4r3a, Ppp4r3b, Ppp5c, Ppp6c, Ppp6r1, Ppp6r3, Pptc7, Ppwd1, Prc1,
Prdm1, Prdm10, Prdx4, Prdx5, Prdx6, Prelid1, Prep, Prex2, Prkaa1, Prkaa2, Prkacb, Prkar1a, Prkar2a, Prkca, Prkcb, Prkcd, Prkch, Prkci, Prkcq, Prkcsh, Prkd3, Prkdc, Prkx, Prlr, Prmt1,
Prmt5, Prmt6, Prnp, Pros1, Proser1, Prox1, Prpf19, Prpf4, Prpf40a, Prpf4b, Prpf8, Prps1, Prps1l3, Prr11, Prr12, Prr15, Prr36, Prrc2a, Prrc2b, Prrc2c, Prrg1, Prrt2, Prss53, Prune2, Psat1,
Psd3, Psen1, Psen2, Psip1, Psma1, Psma2, Psma3, Psmb1, Psmb2, Psmb6, Psmb8, Psmc2, Psmc3, Psmc6, Psmd11, Psmd14, Psmd2, Psmd6, Psmd8, Psme3, Psme4, Pspc1, Psph, Ptafr, Ptar1,
Ptbp2, Ptbp3, Ptcd3, Ptchd1, Pten, Ptger2, Ptges3, Ptgfrn, Ptgr3, Ptk2b, Ptk7, Ptp4a1, Ptp4a2, Ptpa, Ptpn11, Ptpn12, Ptpn2, Ptpn21, Ptpn22, Ptpn3, Ptpn4, Ptpn7, Ptprc, Ptpre, Ptprf,
Ptprz1, Pttg1ip, Pum1, Pum2, Pum3, Pura, Purb, Purg, Pus10, Pwwp2a, Pwwp2b, Pxdc1, Pxdn, Pxmp2, Pxn, Pycard, Pygm, Pzp2, Qki, Qng1, Qrich1, Qrsl1, Qser1, R3hdm1, R3hdm2,
Rab10, Rab11a, Rab11fip1, Rab11fip2, Rab11fip3, Rab11fip5, Rab12, Rab14, Rab18, Rab1a, Rab21, Rab22a, Rab23, Rab27a, Rab28, Rab29, Rab2a, Rab2b, Rab30, Rab32, Rab33b, Rab35, Rab3gap1, Rab3gap2, Rab3ip,
Rab4b, Rab5b, Rab5if, Rab6a, Rab6b, Rab7, Rab8b, Rab9, Rabac1, Rabep1, Rabgap1l, Rabgef1, Rabggtb, Rac1, Rack1, Rad17, Rad21, Rad23b, Rad51, Rad54l2, Raf1, Rai1, Rai14, Rai2, Ralb,
Ralbp1, Ralgapa1, Ralgapa2, Ralgapb, Ralgps1, Raly, Ranbp2, Ranbp6, Ranbp9, Rap1b, Rap1gds1, Rap2a, Rap2b, Rap2c, Rapgef2, Rapgef4, Rapgef6, Raph1, Rarg, Rars2, Rasa1, Rasa2, Rasa3, Rasd1, Rasgef1a,
Rasgef1b, Rasgrp1, Rasl11b, Rassf1, Rassf8, Raver1, Rb1, Rb1cc1, Rbbp6, Rbl1, Rbm12, Rbm15, Rbm15b, Rbm25, Rbm26, Rbm33, Rbm39, Rbm4, Rbm45, Rbm47, Rbm6, Rbm7, Rbms1, Rbpj, Rc3h1,
Rc3h2, Rcan1, Rcan2, Rcbtb1, Rcc2, Rchy1, Rcor1, Rdh10, Rdh7, Rdx, Reck, Recql, Reep1, Reep3, Reep4, Rel, Relch, Rell1, Rer1, Resf1, Rest, Retreg1, Retreg3, Retsat, Rev3l,
Rfc2, Rfc3, Rffl, Rfx1, Rfx3, Rfx7, Rfxap, Rgcc, Rgl1, Rgl2, Rgmb, Rgn, Rgp1, Rgs1, Rgs12, Rgs16, Rgs17, Rgs2, Rgs8, Rhbdd1, Rheb, Rhebl1, Rhno1, Rhob, Rhobtb1,
Rhobtb3, Rhof, Rhog, Rhoq, Rhot1, Ric1, Rictor, Rif1, Rigi, Rimoc1, Riok1, Riok2, Riok3, Ripk2, Ripk3, Ripor1, Ripor2, Rlf, Rlim, Rmdn1, Rmnd5a, Rmnd5b, Rmp64, Rnaseh2b, Rnasek,
Rnaset2a, Rnf103, Rnf11, Rnf111, Rnf115, Rnf123, Rnf128, Rnf13, Rnf138, Rnf139, Rnf145, Rnf146, Rnf149, Rnf152, Rnf157, Rnf169, Rnf19a, Rnf19b, Rnf2, Rnf213, Rnf216, Rnf217, Rnf220, Rnf31, Rnf38,
Rnf41, Rnf44, Rnf6, Rnf7, Rnf8, Rnft1, Rngtt, Rnmt, Rnpc3, Rnpepl1, Ro60, Rock1, Rock2, Rogdi, Ropn1l, Ror1, Rora, Rpa2, Rpf1, Rpgrip1l, Rpia, Rpl4, Rplp0, Rpn1, Rpp14,
Rprd1a, Rprd2, Rps6ka1, Rps6ka3, Rps6ka5, Rps6kb1, Rps6kc1, Rptor, Rrad, Rraga, Rragc, Rragd, Rras, Rras2, Rrbp1, Rreb1, Rrm1, Rrm2, Rrp1, Rsbn1, Rsbn1l, Rsf1, Rsl1d1, Rspry1, Rtf1,
Rtkn, Rtn1, Rtn3, Rtn4, Rtn4r, Rtn4rl1, Rttn, Rubcn, Rufy3, Rundc3b, Runx1, Runx3, Rwdd4a, Rxra, Ryk, Ryr2, S100a10, S1pr1, S1pr4, S2bpcox16, Sack1h, Sacm1l, Sacs, Sae1, Samd4,
Samd4b, Samd8, Samd9l, Samhd1, Samsn1, Samtor, Sanbr, Sap130, Sap30, Sar1a, Sar1b, Saraf, Sardh, Sash1, Satb1, Sav1, Sbds, Sbk1, Sbno1, Sc5d, Scaf11, Scaf4, Scaf8, Scai, Scamp1,
Scamp5, Scaper, Scara5, Scarb2, Sccpdh, Schip1, Scly, Scmh1, Scn1a, Scn2a, Scn2b, Scn3a, Scn5a, Scn8a, Scpep1, Scyl1, Scyl2, Scyl3, Sdad1, Sdc3, Sdc4, Sdcbp, Sdha, Sdhaf4, Sdhc,
Sdhd, Sdk2, Sdr39u1, Sds, Sec11a, Sec11c, Sec13, Sec14l1, Sec16a, Sec22c, Sec23a, Sec23b, Sec23ip, Sec24a, Sec24b, Sec24c, Sec24d, Sec31a, Sec61a2, Sec63, Secisbp2l, Seh1l, Sel1l, Sel1l3, Sele,
Selenoi, Selenop, Selp, Sema3a, Sema4b, Sema4c, Sema4d, Sema6d, Sema7a, Senp1, Senp2, Senp5, Senp6, Senp7, Senp8, Sephs1, Septin11, Septin2, Septin6, Septin7, Septin8, Serbp1, Serinc1, Serinc3, Serp1,
Serpina3m, Serpina3n, Serpinb6a, Serpinb6b, Serping1, Sertad2, Sesn1, Sesn3, Set, Setd1b, Setd2, Setd3, Setd5, Setd7, Setmar, Setx, Sf1, Sf3b1, Sf3b3, Sfpq, Sfr1, Sfrp1, Sfswap, Sft2d2, Sfxn1,
Sfxn3, Sgcb, Sgk1, Sgk3, Sgms1, Sgo1, Sgpl1, Sgpp1, Sh2b3, Sh2d1a, Sh3bgrl, Sh3bp2, Sh3bp5, Sh3glb1, Sh3kbp1, Sh3pxd2a, Sh3rf1, Shank2, Shank3, Sharpin, Shisa5, Shmt2, Shoc2, Shroom4, Siah2,
Sidt2, Sik1, Sik2, Sik3, Sike1, Sil1, Simc1, Sin3a, Sipa1l1, Sipa1l2, Sirpa, Sirt1, Sirt7, Skap1, Ski, Skic2, Skil, Skp1, Skp2, Sla, Slamf7, Slc10a1, Slc10a3, Slc10a5, Slc10a7,
Slc11a2, Slc12a6, Slc16a1, Slc16a3, Slc17a2, Slc19a2, Slc1a2, Slc1a3, Slc20a1, Slc20a2, Slc22a5, Slc23a1, Slc23a2, Slc25a12, Slc25a13, Slc25a15, Slc25a23, Slc25a24, Slc25a34, Slc25a36, Slc25a4, Slc25a42, Slc25a46, Slc25a47, Slc25a51,
Slc26a2, Slc29a3, Slc2a2, Slc2a3, Slc30a4, Slc30a5, Slc30a6, Slc30a7, Slc30a9, Slc33a1, Slc35a4, Slc35a5, Slc35b2, Slc35b3, Slc35b4, Slc35c1, Slc35d1, Slc35d3, Slc35e1, Slc35e2, Slc35f5, Slc35f6, Slc35g2, Slc35h1, Slc36a1,
Slc37a1, Slc37a2, Slc37a3, Slc38a1, Slc38a12, Slc38a2, Slc38a4, Slc38a7, Slc38a9, Slc39a10, Slc39a14, Slc39a9, Slc40a1, Slc41a2, Slc43a2, Slc44a1, Slc44a2, Slc49a4, Slc4a1ap, Slc4a3, Slc4a4, Slc4a7, Slc5a3, Slc61a1, Slc66a2,
Slc6a17, Slc6a6, Slc6a9, Slc71a2, Slc72a1, Slc7a1, Slc7a2, Slc7a5, Slc7a6, Slc8a1, Slc9a1, Slc9a8, Slco1a1, Slco1b2, Slco1c1, Slco3a1, Slco4a1, Slco5a1, Slf2, Slfn1, Slfn3, Slitrk4, Slk, Slmap, Sltm,
Slx9, Smad2, Smad3, Smad4, Smad5, Smad7, Smap1, Smarca5, Smarcal1, Smarcb1, Smarcc2, Smarcd2, Smc1a, Smc2, Smc4, Smc5, Smchd1, Smcr8, Smg1, Smg6, Smg7, Smg9, Smim14, Smim15, Smndc1,
Smoc1, Smpd1, Smpd2, Smpx, Smu1, Smurf1, Smurf2, Smyd5, Snapc1, Snapc3, Snd1, Snhg4, Snrk, Snrpb, Snupn, Snw1, Snx10, Snx12, Snx13, Snx18, Snx2, Snx27, Snx3, Snx30, Snx33,
Snx4, Snx5, Snx6, Snx8, Snx9, Soat1, Sobp, Socs1, Socs2, Socs3, Socs5, Socs6, Son, Sorbs1, Sorbs2, Sorl1, Sos1, Sos2, Sox12, Sox4, Sp1, Sp2, Sp3, Sp4, Spacdr,
Spag7, Spag9, Sparcl1, Spart, Spast, Spata2, Spc25, Spcs1, Spcs3, Spdl1, Spen, Spin1, Spin4, Spn, Spns1, Spop, Spopl, Sppl2a, Sppl3, Spr, Spred1, Sprtn, Spry1, Spry2, Spryd3,
Sptan1, Sptb, Sptbn1, Sptlc2, Sptssa, Spty2d1, Sqle, Srbd1, Srcap, Srebf1, Srebf2, Srek1, Srek1ip1, Srfbp1, Srgap1, Srgap3, Srgn, Srp19, Srp68, Srp72, Srp9, Srpk2, Srprb, Srrm2, Srsf1,
Srsf10, Srsf2, Srsf4, Srsf7, Ss18, Ssbp2, Ssh1, Ssh2, Sspn, Ssr1, Ssr3, Ssr4, Ssrp1, St13, St6gal1, St8sia1, St8sia6, Stag1, Stag2, Stam, Stam2, Stambpl1, Stard7, Stat1, Stat3,
Stat4, Stat5a, Stat5b, Stat6, Stau2, Stbd1, Stc1, Stc2, Steap2, Stim2, Sting1, Stip1, Stk11, Stk17b, Stk24, Stk3, Stk35, Stk38, Stk38l, Stk39, Stmp1, Stradb, Strap, Strip1, Strip2,
Strn, Strn3, Stt3a, Stt3b, Stx11, Stx12, Stx16, Stx17, Stxbp1, Stxbp3, Stxbp5, Stxbp6, Sub1, Suclg2, Suco, Sugt1, Sumo3, Sun2, Supt16, Supt5, Supv3l1, Surf2, Surf4, Susd6, Suz12,
Sv2a, Svil, Svop, Swap70, Swt1, Syap1, Syf2, Syn1, Syn2, Syncrip, Syne1, Syngr2, Syngr3, Synj1, Synpr, Synrg, Sypl1, Syt1, Syvn1, Szrd1, Tab2, Tab3, Tacc1, Tacc2, Taf10,
Taf15, Taf2, Taf4, Taf5, Taf7, Tank, Taok1, Taok3, Tap2, Tarbp1, Tardbp, Tars2, Tasl, Tasor, Tasor2, Tasp1, Tatdn3, Tax1bp1, Tbc1d1, Tbc1d10a, Tbc1d10b, Tbc1d14, Tbc1d15, Tbc1d16, Tbc1d22b,
Tbc1d23, Tbc1d2b, Tbc1d31, Tbc1d4, Tbc1d5, Tbc1d8b, Tbc1d9b, Tbca, Tbcel, Tbck, Tbk1, Tbl1xr1, Tbl2, Tbl3, Tbpl1, Tceanc, Tceanc2, Tcerg1, Tcf12, Tcf25, Tcf4, Tcf7, Tcf7l2, Tcirg1, Tcp1,
Tcp11l2, Tdrd3, Tecpr2, Tenm3, Tent2, Tent4b, Tent5a, Tent5c, Tepsin, Terf1, Tes, Tet1, Tet2, Tet3, Tex10, Tex2, Tex261, Tfam, Tfb1m, Tfdp1, Tfg, Tfr2, Tfrc, Tgds, Tgfbi,
Tgfbr1, Tgfbr2, Tgfbrap1, Tgm2, Tgoln1, Tgs1, Thada, Thap12, Thbd, Thbs1, Themis, Thoc1, Thoc2, Thoc5, Thoc7, Tia1, Tial1, Tiam1, Ticrr, Tigd2, Timm17a, Timm22, Timp2, Timp3, Tiparp,
Tipin, Tiprl, Tirap, Tlcd3a, Tlcd4, Tle1, Tle4, Tle5, Tlk1, Tlk2, Tln1, Tln2, Tlnrd1, Tm6sf1, Tm9sf1, Tm9sf2, Tm9sf3, Tm9sf4, Tmbim4, Tmbim6, Tmcc1, Tmco1, Tmco4, Tmed1, Tmed3,
Tmed7, Tmeff1, Tmem106b, Tmem108, Tmem109, Tmem115, Tmem117, Tmem123, Tmem131, Tmem131l, Tmem135, Tmem143, Tmem144, Tmem151b, Tmem154, Tmem164, Tmem165, Tmem167b, Tmem168, Tmem170, Tmem170b, Tmem179b, Tmem18, Tmem181a, Tmem186,
Tmem209, Tmem216, Tmem220, Tmem229a, Tmem230, Tmem245, Tmem258, Tmem26, Tmem260, Tmem263, Tmem33, Tmem38a, Tmem41a, Tmem41b, Tmem43, Tmem45a, Tmem50a, Tmem50b, Tmem59, Tmem60, Tmem62, Tmem63b, Tmem64, Tmem65, Tmem68,
Tmem70, Tmem87a, Tmem87b, Tmem98, Tmf1, Tmod2, Tmod3, Tmpo, Tmsb4x, Tmtc3, Tmx1, Tmx3, Tmx4, Tnfaip1, Tnfaip3, Tnfrsf10b, Tnfrsf11a, Tnfrsf1b, Tnfrsf21, Tnfrsf8, Tnfsf8, Tnik, Tnip1, Tnks, Tnks2,
Tnni3k, Tnnt2, Tnpo1, Tnpo2, Tnrc6a, Tnrc6b, Tnrc6c, Tns1, Tns3, Tnxb, Tob1, Tob2, Togaram1, Togaram2, Tollip, Tom1l2, Tomm40l, Tomm70a, Top1, Top2a, Top2b, Topors, Tor1aip1, Tor1aip2, Tor1b,
Tor3a, Tox, Tox3, Tpcn1, Tpcn2, Tpd52l2, Tpi1, Tpm4, Tpp2, Tpr, Tprkb, Tpst1, Tra2a, Tra2b, Trabd2b, Traf3, Traf3ip2, Trak2, Tram1, Trap1, Trappc1, Trappc10, Trappc13, Trappc14, Trappc8,
Triap1, Trib1, Trim12c, Trim14, Trim16, Trim24, Trim25, Trim30a, Trim35, Trim36, Trim37, Trim44, Trim59, Trim72, Trio, Trip11, Trip12, Trip13, Trmt10a, Trmt11, Trmt1l, Trmt5, Trmt6, Trnt1, Trp53bp1,
Trp53inp1, Trp53inp2, Trpm4, Trpm7, Trps1, Trpv2, Trrap, Trub1, Tsc1, Tsc2, Tsc22d2, Tshz1, Tspan12, Tspan3, Tspan32, Tspan9, Tspyl1, Tst, Ttc1, Ttc14, Ttc17, Ttc27, Ttc38, Ttc39b, Ttc7b,
Ttc9c, Tti2, Ttll4, Ttn, Ttpa, Ttyh3, Tuba1a, Tuba4a, Tuba8, Tubb5, Tubgcp2, Tubgcp3, Tubgcp4, Tubgcp5, Tut4, Tut7, Twf1, Txk, Txlna, Txndc11, Txndc12, Txndc16, Txnip, Txnl1, Txnrd1,
Txnrd3, Tymp, U2af1, U2surp, Uba1, Uba6, Ubap1, Ubap2, Ubap2l, Ube2a, Ube2b, Ube2d3, Ube2f, Ube2g1, Ube2j1, Ube2k, Ube2r2, Ube2v2, Ube2w, Ube3a, Ube3c, Ube4a, Ube4b, Ubfd1, Ubl3,
Ubn1, Ubn2, Ubp1, Ubqln1, Ubr1, Ubr2, Ubr3, Ubr4, Ubr5, Ubr7, Ubtd1, Ubxn7, Uchl3, Uck2, Uckl1, Ucp2, Ufd1, Ufsp2, Ugcg, Ugdh, Ugp2, Ugt2b35, Ugt2b36, Ugt8a, Uhmk1,
Uhrf1, Ulk1, Ulk2, Umad1, Umps, Unc119b, Unc13c, Unc50, Unc5c, Unc93b1, Ung, Unk, Upb1, Upf1, Upp1, Uqcc6, Uqcr10, Uqcrc2, Uqcrfs1, Urb2, Uroc1, Usb1, Usf3, Uso1, Usp1,
Usp12, Usp13, Usp14, Usp15, Usp2, Usp21, Usp22, Usp24, Usp25, Usp28, Usp3, Usp32, Usp33, Usp34, Usp37, Usp38, Usp4, Usp45, Usp47, Usp48, Usp49, Usp6nl, Usp7, Usp9x, Uspl1,
Utp14b, Utp15, Utp18, Utp20, Utp4, Utrn, Uty, Uvrag, Uxs1, Vamp3, Vamp4, Vapa, Vapb, Vash2, Vasp, Vat1, Vat1l, Vav3, Vcam1, Vcl, Vcp, Vcpip1, Vcpkmt, Vdac1, Vegfa,
Vezf1, Vgll4, Vim, Vipas39, Virma, Vkorc1l1, Vopp1, Vps13a, Vps13c, Vps13d, Vps16, Vps18, Vps26b, Vps33a, Vps35, Vps37a, Vps4b, Vps50, Vps54, Vps8, Vrk2, Vti1b, Vwa5a, Wac, Wapl,
Washc2, Washc3, Washc4, Washc5, Wasl, Wbp11, Wbp1l, Wbp2, Wbp4, Wdfy1, Wdfy3, Wdr1, Wdr11, Wdr18, Wdr20, Wdr26, Wdr3, Wdr33, Wdr37, Wdr48, Wdr7, Wdr75, Wdr76, Wdr82, Wipf1,
Wipf2, Wipf3, Wipi1, Wnk1, Wnk3, Wrn, Wsb1, Wwp1, Wwtr1, Xab2, Xbp1, Xdh, Xiap, Xirp1, Xkr5, Xpnpep3, Xpo1, Xpo4, Xpo5, Xpo6, Xpo7, Xpot, Xpr1, Xrcc4, Xrn1,
Xrn2, Xxylt1, Xylb, Yap1, Ybx3, Yes1, Yipf4, Yipf5, Yipf6, Yod1, Ypel2, Ypel4, Ypel5, Ythdc1, Ythdc2, Ythdf1, Ythdf3, Ywhab, Ywhag, Ywhah, Ywhaq, Ywhaz, Yy1, Zbtb1, Zbtb10,
Zbtb11, Zbtb18, Zbtb20, Zbtb21, Zbtb22, Zbtb24, Zbtb25, Zbtb34, Zbtb38, Zbtb39, Zbtb4, Zbtb41, Zbtb44, Zbtb47, Zbtb6, Zbtb7a, Zbtb8os, Zc3h12c, Zc3h12d, Zc3h13, Zc3h15, Zc3h6, Zc3hav1, Zc3hc1, Zcchc14,
Zcchc2, Zcchc24, Zcchc3, Zcchc9, Zdhhc13, Zdhhc17, Zdhhc18, Zdhhc20, Zdhhc21, Zdhhc5, Zdhhc6, Zdhhc9, Zeb1, Zeb2, Zfand4, Zfand5, Zfand6, Zfat, Zfc3h1, Zfhx3, Zfhx4, Zfp106, Zfp142, Zfp143, Zfp148,
Zfp174, Zfp207, Zfp217, Zfp236, Zfp24, Zfp26, Zfp260, Zfp280b, Zfp280c, Zfp280d, Zfp281, Zfp292, Zfp317, Zfp318, Zfp319, Zfp326, Zfp36l1, Zfp36l2, Zfp382, Zfp395, Zfp407, Zfp420, Zfp422, Zfp445, Zfp451,
Zfp507, Zfp512, Zfp516, Zfp518a, Zfp521, Zfp532, Zfp560, Zfp597, Zfp609, Zfp612, Zfp638, Zfp639, Zfp644, Zfp65, Zfp652, Zfp655, Zfp687, Zfp704, Zfp706, Zfp708, Zfp710, Zfp738, Zfp746, Zfp770, Zfp800,
Zfp827, Zfp831, Zfp839, Zfp871, Zfp937, Zfp938, Zfp943, Zfp955a, Zfp984, Zfr, Zfx, Zfyve1, Zhx1, Zhx3, Zic1, Zkscan14, Zkscan3, Zkscan7, Zmat3, Zmiz1, Zmpste24, Zmym1, Zmym2, Zmym4, Zmym5,
Zmynd11, Zmynd8, Znfx1, Znrf1, Znrf2, Znrf3, Zranb1, Zranb3, Zrsr1, Zrsr2, Zswim7, Zswim8, Zwilch, Zxdb, Zyg11b, Zyx, Zzef1, Zzz3

Targets supported by HITS-CLIP, Microarrays (2):
Gpam, Sf3a3

Targets supported by HITS-CLIP, Western Blot (1):
Runx2

Targets supported by HITS-CLIP, qCLASH (14):
Ptma, Ccna2, St8sia4, Map3k5, Zfyve26, Depdc5, Pou2af1, Atl3, Msl2, Sbf1, Mif, Zfp654, Arfgef1, Larp1

Targets supported by Microarrays (10):
- Efhc2 (EF-hand domain (C-terminal) containing 2)
- Exoc7 (exocyst complex component 7)
- Gm1070 (predicted gene 1070)
- H2ac4 (H2A clustered histone 4)
- Hmox1 (heme oxygenase 1)
- Or51d1 (olfactory receptor family 51 subfamily D member 1)
- Rsph14 (radial spoke head homolog 14 (Chlamydomonas))
- Srr (serine racemase)
- U90926 (cDNA sequence U90926)
- Usp18 (ubiquitin specific peptidase 18)

Targets supported by Western Blot (1):
Smad1

Targets supported by qCLASH (14):
- Ankrd60 (ankyrin repeat domain 60)
- Atic (5-aminoimidazole-4-carboxamide ribonucleotide formyltransferase/IMP cyclohydrolase)
- Bckdhb (branched chain ketoacid dehydrogenase E1, beta polypeptide)
- Calm2 (calmodulin 2)
- Cdc25b (cell division cycle 25B)
- Git2 (GIT ArfGAP 2)
- Hspd1 (heat shock protein 1 (chaperonin))
- mt-Nd6 (NADH dehydrogenase 6, mitochondrial)
- Pax5 (paired box 5)
- Rnf168 (ring finger protein 168)
- Rps27a (ribosomal protein S27A)
- Saal1 (serum amyloid A-like 1)
- Sez6l (seizure related 6 homolog like)
- Tmem38b (transmembrane protein 38B)
